# PD139627

Organism: Homo sapiens
Source: Probes & Drugs

Targets (4):
- TGM2 (transglutaminase 2): covalent; biochemical pActivity 5.82
- F13A1 (coagulation factor XIII A chain): covalent; biochemical pActivity 6.07
- TGM3 (transglutaminase 3): covalent
- TGM1 (transglutaminase 1): biochemical pActivity 5.09
